# PMC10103953-media-9.xlsx-up-gene

Organism: Homo sapiens
Source: Enrichr library Rummagene signatures
Set type: gene sets mined from supplementary tables of open-access papers
Resource: https://rummagene.com/

Labelled up (454):
MICOS10, VIM, NUCKS1, DYNC2I2, HPF1, CDK1, FUT8, TCOF1, SSH2, PKMYT1, CD74, ATP5F1A, STIP1, S100A11, TPI1, SLC7A2, ACTN1, ARF6, ITGA2, ANLN, CFL1, HNRNPM, NUF2, BCL3, NDUFB9,
THBS1, DTYMK, TACSTD2, CD9, ATP5MC3, CHEK1, RRM1, NECTIN2, NET1, S100A2, NMB, POLR2L, PRSS3P2, SDCBP, HSBP1L1, GEMIN6, SLC25A5, TUBB, BTF3, CKAP5, GIT1, IFITM1, GGCX, ANP32E, PSG7,
TEAD2, SKA2, ID1, ERH, HSBP1, S100A13, PKIB, HMGN2, DSP, CKLF, MXRA7, KNL1, RPSA, CHD4, CEACAM6, EGLN3, PHLDA1, TMEM106C, RPS7, KIF4B, TGFB2, NDUFV2, STC1, NDUFB1, ANP32B,
GPATCH4, PA2G4, MZT2B, PSMA2, BIRC5, CCNB2, RBMS1, NCAPH, SLCO3A1, NDUFB3, TK1, TROAP, CALM1, PLAT, TMEM9, CENPH, LAPTM4B, S100A16, TFF1, ZFP36L1, MACC1, GAL, MYOF, CCDC43, MALSU1,
SMARCA4, CCNB1, KIF4A, H4C1, SSBP1, YEATS4, GALK1, MCM4, PKM, RFC3, FXYD3, TYMS, MGST2, ENAH, MZT2A, PSG8, RPSA2, ATP5MJ, PSMA7, POLR2H, NDUFB11, PDCD5, CDC42EP4, VWA1, SGO2,
ARL6IP1, HIGD1A, PSMB7, LEPROTL1, STK39, HIF1A, ACTB, UQCRQ, ODC1, GSTP1, SKP1, UBAC1, E2F1, LSM5, PCLAF, H4C4, LY6E, SFPQ, H4C16, TCIM, ARPC2, BARD1, NDUFA3, PSMB1, S100A9,
CCL2, FKBP4, BRCA1, HSPE1, RPA3, ORC6, VRK1, H4C13, PLAUR, KRT8, CENPF, H3-3A, HINT1, ATP5F1E, RRM2, KIF23, CENPA, YWHAB, PCNA, IFITM3, RAB13, KIF2C, HMMR, RPL39L, PTTG3P,
PLOD2, CDCA8, TMEM54, KRT18, EPPK1, IGFBP4, RAN, CENPX, MKI67, MAD2L1, CKS2, COX4I1, H4C12, PSG1, NUSAP1, H4C11, MDK, TUBB4B, CDC20, S100A6, ANAPC11, CACYBP, PRC1, CTSL, PSG9,
SIVA1, MAPRE2, GALNT6, SLC12A2, MCM3, DUT, SNRPE, PBK, ASPM, TM4SF1, H4C2, SNRPB, EGR1, GTSE1, AZGP1, SHCBP1, RNASEH2C, TOB1, SNRPD1, CDC25B, CSE1L, PGAM4, PRDX1, PLK1, UBE2S,
XRCC5, IFITM2, TSPAN15, COX5A, SRSF2, ITGAE, H4C14, SMC4, PTMA, CTSV, CCN1, H4C3, PSMB8, RHOC, POMP, TUBA1B, PSMB3, KIFC1, IL24, UBE2T, SUB1, HDAC2, TOP2A, P3H4, PHF19,
H4C5, DNAJC15, H4C8, KIF11, MYBL2, CCNA2, MIS18A, ATOX1, SAP30, ECT2, PEBP1, CLU, GMNN, CSTB, WBP11, CDCA4, SRSF7, KRT81, PDLIM5, COX7A2P2, TPX2, CARHSP1, H2AZ2, ZWINT, CEMIP,
CD24, SNRPD2, LDHA, JPT1, TPM4, SMC2, RACGAP1, LSM2, DIAPH3, ATAD2, HMGB3, PFN1, HELLS, HSPA8, SOCS3, PSMA4, TRIB2, MUC1, NDUFB10, PSG6, SRSF3, CLSPN, AP2S1, CRIP1, H4C9,
SNRPF, CKS1B, BANF1, CENPK, HSP90AA1, KPNA2, CEACAM7, BTG3, TIMM8B, PBX1, RANBP1, CEP55, CCT6A, CENPM, CHD7, PTTG1, CYP1B1, TEAD1, DMKN, ELOB, RPL7, H4C15, SGO1, UBE2C, MACROH2A1,
DYNLL1, TIMCC, HSP90AA4P, SH3RF1, RPS26P11, NEDD8, ARPC3, RPL23A, DNMT1, FXYD5, ALDH1A3, DBI, CENPU, KLF10, TPRN, MRPL20, ACTG1, KRT7, IQGAP3, COX6B1, TFDP3, GLRX, CCND1, NDUFS5, FABP5P3,
PSMD1, ARHGDIB, STMN1, RAD51AP1, CENPE, HNRNPA2B1, SUMO2, PGAM1, CEACAM5, PSG3, MRPL16, PRSS1, SACK1D, PLAU, BASP1, VPS29, TMEM158, H2AZ1, CCT2, NDUFAF8, XPO1, TMPO, RPS26, AQP3, NDUFS6,
LRR1, NEK2, NTHL1, CDKN3, PPP1CA, MIF, MAP1B, SPC25, GLUL, GGCT, COX7A2, FABP5, GSTO1, FANCI, NME1, CKAP2, PRPSAP1, WFDC2, CENPW, KRT19, PSG4, TFDP1, AURKA, MRPL12, KIF20B,
NDUFC2-KCTD14, PLSCR1, PRSS3, TNFAIP2, ATP5IF1, DHX9, TUBG1, ALYREF, PRSS2, SET, USP22, COXFA4, ATP5F1EP2, MYL6, GAPDH, XBP1, SLC16A6, TXN, GATA3, CD59, RSRC1, APRT, MRPL51, SETSIP, PTTG2,
ATP1B1, C1QBP, COX6A1, NUDT1, FLNA, H4C6, H3-5, SLC40A1, NDUFC2, HMGB1, ENO1, LSM3, MRPL27, GTF2A2, ATP5F1C, CBX3, HMGB2, LDHB, NENF, EMP2, EFHD1, B2M, MRPS18C, TMEM160, CAP1,
PPIA, NASP, ZNF703, CEACAM1

Study: PMC10103953
